GO term: histone H4K12ac reader activity
Species: Homo sapiens
Database: Gene Ontology annotations
Description: A histone reader that recognizes a histone H4 acetylated at lysine 12.
Identifier: GO:0140011
Parent terms: is a histone H4 reader activity
Aspect: molecular function
Evidence codes: IDA direct assay

Genes annotated directly (2):
- BRD4 (bromodomain containing 4): enables, IDA PMID:29379197
- BRD2 (bromodomain containing 2): enables, IDA PMID:17848202; IDA PMID:18406326; IDA PMID:20048151; IDA PMID:20709061
